Organism: Homo sapiens
Source: Probes & Drugs

Targets (8):
- CCNB1 (cyclin B1): biochemical pActivity 5.18
- CDC7 (cell division cycle 7): biochemical pActivity 8.96
- CCNE1 (cyclin E1): biochemical pActivity 6.17
- CDK2 (cyclin dependent kinase 2): biochemical pActivity 6.17
- CCNT1 (cyclin T1): biochemical pActivity 6.34
- CDK1 (cyclin dependent kinase 1): biochemical pActivity 5.18
- DBF4 (DBF4-CDC7 kinase regulatory subunit): biochemical pActivity 8.96
- CDK9 (cyclin dependent kinase 9): biochemical pActivity 6.34

Compound: PD083960
